Kinase: PRKCH (protein kinase C eta)
Organism: Homo sapiens
Source: KEA3, mentha library
Content: binding partners from mentha

Interacting proteins (15):
- PRKCH (protein kinase C eta)
- NFE2L2 (NFE2 like bZIP transcription factor 2)
- HSP90AB1 (heat shock protein 90 alpha family class B member 1)
- PRKCA (protein kinase C alpha)
- HSP90AA1 (heat shock protein 90 alpha family class A member 1)
- PPP1R14A (protein phosphatase 1 regulatory inhibitor subunit 14A)
- BANP (BTG3 associated nuclear protein)
- GSK3A (glycogen synthase kinase 3 alpha)
- AKAP13 (A-kinase anchoring protein 13)
- CDK2 (cyclin dependent kinase 2)
- MGMT (O-6-methylguanine-DNA methyltransferase)
- OCLN (occludin)
- RIPK4 (receptor interacting serine/threonine kinase 4)
- VHL (von Hippel-Lindau tumor suppressor)
- TSLIG1 (tRNA splicing ligase complex subunit 1)
